diphosphoinositol-polyphosphate diphosphatase activity
Macaca mulatta, Gene Ontology annotations

Catalysis of the reaction: diphospho-1D-myo-inositol polyphosphate + H2O = 1D-myo-inositol polyphosphate + phosphate.

Identifier: GO:0008486
Synonyms: diphospho-myo-inositol-polyphosphate diphosphohydrolase activity; diphosphoinositol polyphosphate phosphohydrolase activity; diphosphoinositol-polyphosphate phosphohydrolase activity
Parent terms: is a pyrophosphatase activity
Child terms with annotated genes: inositol diphosphate pentakisphosphate diphosphatase activity (4)
Aspect: molecular function
Evidence codes: IEA electronic annotation

Genes annotated directly: enables, IEA (5):
NUDT4, NUDT10, RPS10, NUDT3, LOC695959
